Organism: Homo sapiens
Source: Harmonizome dataset DisGeNET Gene-Disease Associations
Set type: disease
Association: gene-disease associations curated from genetic association studies
Measurement: genetic association by data aggregation from genome-wide association and other genetic association studies

Genes (53):
- ABCA1 (ATP binding cassette subfamily A member 1)
- ABCG1 (ATP binding cassette subfamily G member 1)
- AMD1 (adenosylmethionine decarboxylase 1)
- ANGPT2 (angiopoietin 2)
- APOE (apolipoprotein E)
- ARMS2 (age-related maculopathy susceptibility 2)
- C2 (complement C2)
- C3 (complement C3)
- CCR2 (C-C motif chemokine receptor 2)
- CD200 (CD200 molecule)
- CD36 (CD36 molecule (CD36 blood group))
- CETP (cholesteryl ester transfer protein)
- CFB (complement factor B)
- CFH (complement factor H)
- CFI (complement factor I)
- CIAO3 (cytosolic iron-sulfur assembly component 3)
- COL1A2 (collagen type I alpha 2 chain)
- COL8A1 (collagen type VIII alpha 1 chain)
- CRP (C-reactive protein)
- CX3CR1 (C-X3-C motif chemokine receptor 1)
- DCLRE1B (DNA cross-link repair 1B)
- ELN (elastin)
- FGD6 (FYVE, RhoGEF and PH domain containing 6)
- FN1 (fibronectin 1)
- FPR1 (formyl peptide receptor 1)
- GDF6 (growth differentiation factor 6)
- HERPUD1 (homocysteine inducible ER protein with ubiquitin like domain 1)
- HTRA1 (HtrA serine peptidase 1)
- IGFN1 (immunoglobulin like and fibronectin type III domain containing 1)
- IL10 (interleukin 10)
- IL1B (interleukin 1 beta)
- IL33 (interleukin 33)
- ITGAM (integrin subunit alpha M)
- KMT2E (lysine methyltransferase 2E (inactive))
- LIPC (lipase C, hepatic type)
- LOXL1 (lysyl oxidase like 1)
- LPL (lipoprotein lipase)
- MMP9 (matrix metallopeptidase 9)
- NCAM1 (neural cell adhesion molecule 1)
- NELFE (negative elongation factor complex member E)
- PGF (placental growth factor)
- PLXNA2 (plexin A2)
- PNPLA2 (patatin like domain 2, triacylglycerol lipase)
- SERPINF1 (serpin family F member 1)
- SERPING1 (serpin family G member 1)
- SKIC2 (SKI2 subunit of superkiller complex)
- SOD2 (superoxide dismutase 2)
- SRPK2 (SRSF protein kinase 2)
- TIMP3 (TIMP metallopeptidase inhibitor 3)
- TLR3 (toll like receptor 3)
- TOMM40 (translocase of outer mitochondrial membrane 40)
- VEGFA (vascular endothelial growth factor A)
- VEGFB (vascular endothelial growth factor B)

Gene set: Polypoidal Choroidal Vasculopathy
Link: https://www.disgenet.org/browser/0/1/0/C1504336
